Organism: Candida albicans SC5314
Source: Gene Ontology annotations
Aspect: molecular function
Evidence codes: IBA biological aspect of ancestor

Genes annotated directly (3):
- CAALFM_C103440CA (uncharacterized protein): enables, IBA
- CAALFM_C303470WA: enables, IBA
- UGA2 (Uga2p): enables, IBA

GO term: succinate-semialdehyde dehydrogenase (NAD+) activity
Catalysis of the reaction: succinate semialdehyde + NAD+ + H2O = succinate + NADH + H+.
Identifier: GO:0004777
Parent terms: is a aldehyde dehydrogenase (NAD+) activity; is a succinate-semialdehyde dehydrogenase [NAD(P)+] activity
